Gene list: postnatal growth retardation
Species: Homo sapiens
Database: Harmonizome dataset HPO Gene-Disease Associations
Description: Slow or limited growth after birth. (Human Phenotype Ontology, HP_0008897)
Link: http://compbio.charite.de/hpoweb/showterm?id=HP:0008897
Set type: phenotype
Association: gene-phenotype associations by mapping disease genes to disease phenotypes
Measurement: association by data aggregation

Genes (68):
ACTB, ARG1, ATRX, B3GLCT, BLM, BRIP1, BUB1B, CASK, CCBE1, CDAN1, CDKN1C, CHD7, COG1, COLEC11, CREBBP, CTC1, CUL7, DCX, DHODH, DNAJC19, DYM, EBP, ERCC6, ERCC8, ESCO2,
FLNA, GNPTAB, GUSB, HDAC8, HOXD13, INSR, KIF7, KMT2D, LHX4, LMNA, MASP1, MBD5, MCM4, MGAT2, MYH3, NAA10, NALCN, NBAS, NSUN2, PALB2, PCNT, PCYT1A, PIEZO2, PLOD3, POU1F1,
PRKAR1A, PSPH, PTEN, PTPN11, PYGL, RAB18, RAB3GAP2, RTEL1, SEMA3E, SETBP1, SLC4A1, SMOC1, SOX2, TBC1D20, TBCE, TFAP2A, TMCO1, TSHB
